# Ddx6

Organism: Mus musculus
Source: miEAA, NPInter mature

microRNAs (2):
mmu-miR-191-3p, mmu-miR-300-3p
